Gene set: orbital
Species: Homo sapiens
Database: Harmonizome dataset GeneRIF Biological Term Annotations
Set type: biological term
Association: gene-biological term associations from literature-supported statements describing functions of genes
Measurement: association by literature curation

Genes (43):
ALDH1A3, BMP2, CCND3, CCR1, CD40, CD40LG, CHN1, CLTC, CNNM2, COMT, ECEL1, F3, FGF2, HSD11B1, HTR1A, ICAM1, IGF1R, IL1A, IL1B, IL1RN, IL6, KIF21A, MIR146A, MIR155, NKX2-1,
NR3C1, PPARG, PTEN, PTGDR, PTGER2, PTGES2, PTGS2, PYY, SFRP1, SSTR1, SSTR2, TG, TGFB1, THY1, TPO, TSHB, TSHR, VEGFA
